Limb cells, Multiple tissues
Homo sapiens, singleCellBase

Subtypes: Limb mesenchyme; Descending thin limb cells; Thick ascending limb cells
Papers: Localization of Cell Receptor-Related Genes of SARS-CoV-2 in the Kidney through Single-Cell Transcriptome Analysis
Tissue: Multiple tissues

Markers, PMID 32903321 (1):
- SLPI (secretory leukocyte peptidase inhibitor)

Markers, PMID 32903321 (1):
- VCAM1 (vascular cell adhesion molecule 1)

Markers, PMID 32903321 (1):
- UMOD (uromodulin)
